# cebpe

Organism: Homo sapiens
Source: Harmonizome dataset GeneRIF Biological Term Annotations
Set type: biological term
Association: gene-biological term associations from literature-supported statements describing functions of genes
Measurement: association by literature curation

CCAAT/enhancer binding protein (C/EBP), epsilon. The protein encoded by this gene is a bZIP transcription factor which can bind as a homodimer to certain DNA regulatory regions. It can also form heterodimers with the related protein CEBP-delta. The encoded protein may be essential for terminal differentiation and functional maturation of committed granulocyte progenitor cells. Mutations in this gene have been associated with Specific Granule Deficiency, a rare congenital disorder. Multiple variants of this gene have been described, but the full-length nature of only one has been determined. [provided by RefSeq, Jul 2008] (NCBI Entrez Gene Database, 1053)

Genes (5):
CEBPE, CDKN2A, CEBPA, IKZF1, ARID5B
